tyrphostin AG 1024
Homo sapiens, Harmonizome dataset CTD Gene-Chemical Interactions

Link: http://ctdbase.org/detail.go?type=chem&acc=C447031
Set type: chemical
Association: gene-chemical associations by manual literature curation
Measurement: association by literature curation

Genes (9):
- AKT1 (AKT serine/threonine kinase 1)
- BIRC5 (baculoviral IAP repeat containing 5)
- ESR1 (estrogen receptor 1)
- FSHB (follicle stimulating hormone subunit beta)
- IGF1R (insulin like growth factor 1 receptor)
- INS (insulin)
- MAPK1 (mitogen-activated protein kinase 1)
- MAPK3 (mitogen-activated protein kinase 3)
- P2RY1 (purinergic receptor P2Y1)
